# PMC4048223-pone.0099372.s006.xls-T Vs N up-Unnamed 30

Organism: Homo sapiens
Source: Enrichr library Rummagene signatures
Set type: gene sets mined from supplementary tables of open-access papers
Resource: https://rummagene.com/

Labelled up (437):
A4GALT, ABCC1, ABCD2, ABITRAM, ACER2, ACO1, ACSM2A, ACSM2B, ACYP1, ADGRE1, ADPRS, AHR, AMDHD2, AMER3, AMOTL2, ANKLE2, ANKRD33B, ANKRD37, ANKRD39, ANXA2, ANXA2P2, AP1M1, APBA3, APLN, APOL1,
APOL2, ARC, AREG, ARHGAP8, ARID3B, ARL10, ASB7, ASIP, ASXL1, ATP9B, BAX, BBS7, BICD1, BID, BMF, BMP2K, BROX, C5AR1, CAMK2D, CARS1, CASK, CBX4, CCDC117, CCND1, CD14,
CD209, CD33, CDC20, CDC42, CDK5RAP1, CDKL3, CDKL5, CDYL2, CEBPE, CELA1, CENPN, CEP20, CFAP210, CFAP410, CFB, CHAC1, CHCHD7, CHD6, CHM, CHRM2, CHRNE, CHST10, CISH, CLBA1, CLDN1,
CLDND1, CMTM2, COG6, COL13A1, COX10, CRCP, CREM, CRIM1, CRY1, CRYAB, CRYBA2, CTSO, CTSZ, CUL4A, CYB561D1, CYP2J2, CYSLTR1, DBF4, DENND1A, DIP2A, DIRAS2, DISC1, DISP2, DLK2, DPH3,
DPH3P1, DPP9, DRAM1, DRC3, DTX3L, EDA, EDRF1, EEF1D, EEIG2, EFHC2, EFNA3, EGFR, EGLN3, EGR4, EID3, EIF1AD, EIF2S2, EIF5A2, ELK4, ENPP3, ENTREP1, EPOP, EPSTI1, ERICH5, EXOSC9,
F7, FAM111A, FAM171A2, FAM185A, FANCA, FANCD2, FBXO11, FBXO39, FCGR1A, FCGR1BP, FCRL2, FEM1B, FGFR1, FITM2, FLCN, FLT1, FNDC3A, FOXD4, FOXD4L1, FOXD4L3, FOXD4L4, FOXD4L5, FOXD4L6, FTH1P19, FTHL17,
FXYD5, GABPB1, GAL3ST1, GAPDHS, GGCX, GLA, GNGT1, GPR15LG, GUCA1A, GUCA1ANB-GUCA1A, GUCA2B, H1-2, H2AC18, H2AC19, HCFC1R1, HGSNAT, HIF1AN, HIGD1C, HK2, HLA-DMA, HLCS, HMGB1, HMOX1, HRH4, HSD11B1,
HSPA4L, HUS1B, IFI27, IFI27L1, IFI27L2, IGF1, IGFALS, IL18R1, IL1RAP, INHBB, IRF1, ITGAV, ITPK1, JPT1, KBTBD2, KCNE3, KCTD17, KDELR2, KIAA0319, KRT72, KRTAP19-3, LAIR1, LAIR2, LARP1B, LARP4,
LAT, LBX2, LIMK2, LINGO1, LITAF, LRAT, LSR, LTBR, LY6E, LYAR, LYG2, MAGEB1, MAGEB2, MAGEB4, MAP4, MAP7D3, MAPK14, MARCHF9, MBNL2, MCL1, MESP1, MET, METTL26, METTL4, MICAL3,
MIOS, MLEC, MOG, MR1, MRGPRG, MRPL22, MS4A7, MTMR6, MYDGF, NAA25, NACC2, NAGPA, NAPEPLD, NCAPH2, NCOA2, NDRG2, NFATC1, NFKBID, NHLH1, NHLRC3, NIPAL2, NMB, NR1I2, OAS1, OSMR,
P2RY10, PABPC1, PABPC3, PAK1, PARP14, PCDH11X, PCDH11Y, PCGF1, PCIF1, PDGFB, PES1, PF4, PF4V1, PGAM5, PHLDA1, PHTF2, PILRB, PITPNB, PLA2G4C, PLAUR, PLCXD2, PLEKHF1, PLEKHO1, PLPP7, PLSCR5,
PMAIP1, PNRC1, POC1A, POLR2D, POU2F1, PPP1R14C, PPP1R3B, PREX2, PRPS1, PRR3, PRXL2C, PTPRF, PUS1, RAB5A, RAD51B, RASGEF1A, RASGRP3, RBBP6, RBFOX2, RBM34, REPIN1, RERE, RIC1, RIN3, RNF139,
RNF148, RNF170, RPL27A, RPS15A, RPS20, RPS6KA1, RPS7, RSPH6A, RUMY1, RUMY2, RUMY3, RUMY4, SAMD8, SAR1A, SCAF11, SCO2, SDK2, SELENOS, SF3B1, SFT2D2, SGSM1, SH2B1, SH2B2, SH2D3C, SH3KBP1,
SIGLEC6, SIRPA, SIRPB1, SIRPG, SKA2, SLA2, SLC10A5, SLC10A7, SLC16A12, SLC1A3, SLC22A10, SLC22A25, SLC22A9, SLC37A2, SLC38A10, SLC38A2, SLC4A10, SLF2, SMARCD1, SMC1B, SMIM12, SNAP23, SNORC, SOCS4, SOD2,
SOFU1, SP6, SPAG4, SPATA13, SPRING1, SRMS, ST6GALNAC3, STARD4, STEAP2, STX2, SULT4A1, SYCE3, SYTL4, TANK, TAP2, TAS2R10, TBC1D8B, TEAD1, TEX264, TEX30, THOC1, THOP1, TIMD4, TK1, TM9SF4,
TMEM178A, TMEM196, TMEM268, TMEM54, TMEM87A, TNFRSF10A, TNFRSF10B, TNFRSF10C, TNFRSF10D, TP53INP1, TPD52L2, TRAPPC2, TRIM14, TRIM15, TRIM37, TROAP, TRPV3, TSPAN10, TYROBP, UBAP1, UBE2D2, UBE2S, UBE2T, UBR1, UGCG,
UGT3A1, UGT3A2, ULBP1, ULBP2, ULBP3, UNC93A, UNKL, UQCC6, USP12, USP15, VCF1, VEGFA, VMO1, VPS50, VTI1A, WFDC10A, WFDC10B, XPO7, YME1L1, ZBP1, ZBTB24, ZBTB37, ZBTB42, ZC3HAV1, ZCCHC10,
ZCCHC12, ZCCHC18, ZCCHC8, ZDHHC14, ZDHHC20, ZMYM3, ZNF169, ZNF407, ZNF580, ZNF628, ZNF780A, ZNF780B

Study: PMC4048223
